Transcription factor: Mesp1 (mesoderm posterior 1)
Species: Mus musculus
Database: DoRothEA, low-confidence levels D and E
Confidence scale: A (highest, curated) to E (lowest, predicted from motifs or co-expression)

Confidence E, positive mode of regulation (510):
1110065P20Rik, 1600014C10Rik, 2300009A05Rik, 2310011J03Rik, 2510039O18Rik, A530016L24Rik, Aard, Abhd1, Abhd11, Abhd14a, Abhd14b, Abhd15, Abhd8, Acaa2, Acads, Acot1, Acot13, Acot2, Acot3, Acot4, Acot5, Acot8, Acss2, Adissp, Adora1,
Agpat2, Aifm1, Aifm2, Aldh1l1, Alkbh7, Amdhd2, Amz2, Antkmt, Aprt, Arhgef4, Arhgef40, Arl2, Atp5f1d, Atp5f1e, Atp5if1, Atp5me, Atp5mf, Atp5mg, Atp5mj, Atp5mk, Atp5po, Atp6v0e2, Atp6v1e2, Atp6v1f, Atpaf2,
Atraid, Aurkaip1, Banf1, BC029722, Bhlhe40, Bin1, Bloc1s1, Blvrb, Bok, Bola1, Bola3, Bri3, Bsg, C030006K11Rik, C130074G19Rik, Calb2, Camk1, Ccdc106, Ccdc167, Ccdc85b, Cd320, Cdk16, Cebpa, Chadl, Chchd1,
Chchd10, Chchd2, Chchd5, Chid1, Chpf, Cib1, Cinp, Cisd3, Cited4, Cldn3, Clmb, Clpp, Cntfr, Coa3, Coa8, Comtd1, Coprs, Cops7a, Cops9, Coq5, Coq9, Cox14, Cox17, Cox4i1, Cox5b,
Cox5b-ps, Cox6a1, Cox6c, Cox7a1, Cox7c, Cox8a, Cplane2, Crat, Creb3, Cryl1, Cstb, Ctu1, Cyb5a, Cyc1, Dact2, Dbi, Dctn3, Dcxr, Ddt, Dgat1, Dgat2, Dgcr6, Dhrs11, Dhrs4, Dmac1,
Dmtn, Dnajc30, Dnajc4, Dnph1, Dpm3, Dtx1, Ech1, Echs1, Eci1, Ecsit, Elmod3, Elob, Elovl3, Elp6, Emc6, Endog, Epb42, Ephx1, Ercc2, Etfb, Etfbl, Fabp4, Fah, Fam241b, Fbxl15,
Fbxo27, Fbxw5, Fis1, Flywch2, Fmc1, Fndc10, G0s2, G6pc3, Gadd45gip1, Gamt, Garin5a, Gas2l2, Gcat, Gchfr, Gdpd5, Gfer, Glt1d1, Golt1a, Gpd1, Gpt, Gpt2, Gpx1, Gpx4, Gtf3c6, H1f2,
Hacd2, Hacl2, Hadh, Hagh, Hcar2, Hddc3, Hebp2, Hepacam, Higd2a, Hint2, Hmgcl, Hook2, Hsf4, Irx6, Isca2, Isoc2a, Isoc2b, Itpka, Jtb, Kcne5, Kcnip2, Klb, Klhdc8b, Klhdc9, Klhl31,
Krt4, Lage3, Lamtor2, Lamtor4, Lgals12, Lhpp, Lipe, Lonp1, Lrfn4, Lrp3, Lrrc20, Lrrc61, Lsm4, Macrod1, Magix, Malsu1, Maneal, Map2k2, Mapk10, Mapre3, Mapt, Mcat, Mccc2, Mcrip2, Mdfi,
Mdh1, Mdh2, Mecr, Med16, Meltf, Mest, Metrn, Mettl21a, Mettl26, Mgst3, Micos10, Micos13, Mien1, Mlxipl, Mmab, Mmp15, Mpc1, Mpc2, Mpnd, Mrap, Mras, Mrpl10, Mrpl12, Mrpl16, Mrpl2,
Mrpl23, Mrpl28, Mrpl34, Mrpl40, Mrpl41, Mrpl43, Mrpl57, Mrpl58, Mrps11, Mrps15, Mrps2, Mrps24, Mrps26, Mrps33, Mrps34, Mrps7, Msrb2, Mtarc1, Mtx2, Mvb12a, Myo16, Mzt2, Naa38, Nat8l, Ncbp2as2,
Ndufa1, Ndufa2, Ndufa3, Ndufa6, Ndufa8, Ndufab1, Ndufaf3, Ndufaf8, Ndufb1, Ndufb10, Ndufb11, Ndufb11b, Ndufb2, Ndufb7, Ndufb9, Ndufc1, Ndufs5, Ndufs6, Ndufs7, Ndufs8, Ndufv3, Necab3, Nenf, Nfu1, Nipsnap1,
Nlrx1, Nmb, Nme3, Nme4, Nol3, Nptxr, Nqo2, Nr2f6, Nrxn2, Nsmce1, Nt5m, Nthl1, Nudt14, Nudt16l1, Nupr2, Oaz1, Oaz3, Odad3, Ost4, Park7, Pbp2, Pcbd1, Pcsk4, Pcx, Pdxp,
Pecr, Pet100, Pex10, Pex11a, Pex39, Pfkfb1, Pgap6, Pgls, Pgm1, Pgp, Phpt1, Pigp, Pin1, Pin1rt1, Pla2g5, Plaat3, Plaat5, Pld3, Pld6, Plekhj1, Plin1, Plin4, Plin5, Pmvk, Pnkd,
Pnpla2, Polr2e, Polr2i, Polr2j, Polr2l, Pop5, Ppcdc, Ppdpf, Ppp1r16a, Ppp1r1a, Ppp1r1b, Pradc1, Prdx2, Prdx5, Preb, Prr18, Prr5, Prr7, Prrt4, Ptpmt1, Ptprf, Ptrhd1, Pusl1, Pwwp2b, Qdpr,
Rac3, Rarres2, Rbp4, Rcc1l, Reep6, Repin1, Retsat, Rex1bd, Rhod, Rida, Rilp, Rnaseh2a, Rnf130, Rnf157, Rpl13, Rpl23, Rpl6, Rplp2, Rpp25l, Rps19bp1, Rpusd3, S100a1, Sac3d1, Scd2, Scd4,
Scn1b, Scrn2, Sdhaf4, Sdsl, Selenbp1, Selenbp2, Selenow, Serp1, Sgk2, Sharpin, Six5, Slc25a1, Slc25a10, Slc25a11, Slc25a20, Slc25a51, Slc29a2, Slc29a4, Slc33a2, Slc39a3, Slc46a1, Slc7a10, Slirp, Smim1, Smim20,
Smim26, Snrnp25, Sord, Spag7, Spata24, Spmip6, Spr, Sprr3, Sptbn4, Spx, Ssc4d, Ssna1, Stard10, Stbd1, Stmn3, Stpg1, Stub1, Suox, Surf1, Taco1, Tbc1d24, Tbkbp1, Tcf15, Tecr, Tex264,
Tgfbr3l, Thap4, Them6, Timm13, Timm29, Tm7sf2, Tmco4, Tmem101, Tmem120a, Tmem132a, Tmem141, Tmem14c, Tmem160, Tmem161a, Tmem223, Tmem230, Tmem254, Tmem256, Tmem52, Tradd, Trappc5, Trappc6a, Trf, Trp53i13, Tspo,
Tsr3, Tst, Ttc36, Ttc39a, Twf2, Txn2, Txnl4a, Tysnd1, Ube2s, Ubl7, Ubtd1, Ucp2, Uqcc2, Uqcc3, Uqcc5, Uqcr10, Uqcr11, Uqcrh, Uqcrq, Uros, Vegfb, Vps37d, Wdr83os, Wdr93, Xtbd1,
Ybx2, Ydjc, Zfp219, Zfp358, Zfp428, Zfp467, Zfp524, Zfp688, Zfp771, Zfpm1
